ZNF804B (zinc finger protein 804B)
Homo sapiens, ChEA3 tissue library, lung

Content: genes co-expressed with the factor in samples of this tissue

Co-expressed genes (300):
NXPE1, RP11-574M7.1, PABPC1P8, AC105342.1, RGSL1, MTCO1P1, HTR4, NPAP1P6, MBL2, RP11-448K10.1, LRTM3, SBF1P1, RPL3L, OTOG, RP11-526D8.7, NWD2, USP17L6P, FAM135B, AQP12B, CT476828.21, CT476828.5, RAB6C-AS1, FOXD4L5, ZNF705G, GOLGA6A,
DUX4L16, SLC22A8, PDZD9, DUX4L19, DUX4L26, DUX4L34, DUX4L17, SLC6A5, CNGB3, SULT1C5P, CDC27P1, RP11-203I2.2, TMEM132B, GABRR3, CCDC144NL, ALLC, PATE4, CPN2, TOPORSLP, CYP2E1, TECRL, MPPED2, EPS15P1, ADH4, CYP4A22,
RP11-17M15.2, TBC1D3P5, RP11-402K9.1, RP11-755J8.1, REDIC1, RGMA, LPA, AE000660.4, SEPTIN14, POTEA, OR11A1, IGFL4, DNAH8, AC008565.1, GRIN2B, RP11-74M13.4, CCER1, DYNAP, FAM90A13, TRIM64B, USP17L2, RP11-241F15.3, PCDH15, RP11-726G1.1, TEX35,
TEX9, MROH2B, CHP2, SLC22A25, SMYD1, ACSM2A, TTC7B, RP11-526A4.1, DUX4L18, DUX4L13, SV2C, TBC1D3B, UTS2B, DNAJB8, CCDC148, EPPIN, GRID2, HTRA4, EFCAB3, CDH8, LINC02898, DOCK11P1, MGAT4D, RP5-1063M23.3, OR4G3P,
FAM90A12, DLGAP2, TPTEP1, RP11-313I2.5, RP1-76C18.1, DELEC1, OR2AH1P, USH2A, CLEC18C, KLF18, AC125634.1, FPGT-TNNI3K, TBC1D29P, PKD1L1, SCART1, AC008072.1, PABPC1P12, GOLGA8J, ABCC12, RP11-249L12.1, MYH8, EYS, OR7E94P, NXNL2, SPATA31E2P,
SPATA31D5P, LDHAL6CP, ANKRD20A8P, ACTR3BP2, RPL23AP82, VWC2L, RP11-9J18.1, ANKRD20A3P, USP6, PSG11, ANKRD30BP2, AP002962.1, DCHS2, HTN3, USP17L11, CNTN2, OR4A14P, ZDHHC15, RP11-484L7.2, GLIPR1L2, GADL1, SHC4, TTC34, ATP5F1AP10, DNM1P34,
TPH2, C12orf76, RDH16, RP11-629F19.1, GABRG3, GOLGA2P11, DNM1P46, KSR2, C18orf63, ANKLE1, HHLA1, RP11-47I22.4, TCHHL1, C4BPB, RP1-274L7.4, XKR4, YY1P2, ABHD12B, KCNMB1, PSG7, RP11-308D16.2, SYCP1, CAPS2, TRAPPC3L, SLC5A12,
COL19A1, AL023806.1, USP17L7, RP11-536C10.3, TEX47, NAPG, RP11-749H20.3, ZNF670-ZNF695, CCDC169, RP11-307A17.2, CES3, SORCS1, KLHL33, AC017081.1, AC017081.3, ADCY10, POTEC, GYG2P1, AC073333.1, SLC26A7, GSG1, NAMPTP2, CECR7, HERC2P4, GARIN3,
ZC3H11D, LINC00680, CACNA1S, HTN1, ZNF479, CT476828.20, OPRM1, DSPP, ANKRD20A19P, GABRA4, CHMP1B2P, INO80C, C12orf60, MGAT4C, SERPINA10, RP11-310K10.1, DUX4L33, AC009299.4, L2HGDH, LTV1P1, HRG, SLC22A2, GOLGA6D, TNR, RP11-169L17.3,
SLC30A8, SKINT1L, AC008132.13, LRRTM4, UNC80, KATNAL2, PSG3, SPP2, EI24P3, MRPS35P3, ZNF519, MROH7, SBSPON, C4orf50, MCF2L2, GALR1, CCDC83, MYLK3, GOLGA8R, RP11-424E7.3, SPATA31F2P, CSMD1, NOS2P3, FAM47E, FAM186A,
IRX1P1, KIAA2012, CYP46A1, SLCO1A2, TBC1D32, CRYBB2P1, ERVFRD-1, FNDC7, DCC, CACNB4, LRRC55, KIF6, PCDHA4, SLC37A2, SLC14A2, COL20A1, ASB4, EFCAB6, ACSM2B, PDE6A, DPY19L2P1, ZKSCAN3, KCNK6, IQCF3, IYD,
LA16C-60G3.8, DPY19L2P2, XKR9, TCP10L3, RP11-290L7.5, SLC9B1P4, CYB5R5, GOLGA8K, MYORG, ZSCAN30, FSCB, DRC8, CDC27P3, ASPA, ABCC13, SLC18A1, RP11-153M7.3, KIR3DX1, CYB5R4, ZAN, CCDC122, AP5S1, KIF18BP1, SUCLG2P4, SLC12A1
